# SNAP receptor activity

Organism: Candida albicans SC5314
Source: Gene Ontology annotations
Aspect: molecular function
Evidence codes: IBA biological aspect of ancestor; IEA electronic annotation; IGI genetic interaction

Acting as a marker to identify a membrane and interacting selectively with one or more SNAREs on another membrane to mediate membrane fusion.

Genes annotated directly (2):
- SEC20 (Sec20p): enables, IEA; IBA
- UFE1 (Ufe1p): enables, IGI with SGD:S000005601 PMID:12471444

Genes annotated directly: enables, IBA (16):
CAALFM_C504150CA, YKT6, VTI1, CAALFM_C100660CA, PEP12, VAM3, SEC22, CAALFM_C102510WA, TLG2, SYN8, CAALFM_C113690CA, SEC9, CAALFM_C701740CA, SSO2, CAALFM_C602680WA, CAALFM_C600240CA

Identifier: GO:0005484
Synonyms: SNARE
Parent terms: is a protein-macromolecule adaptor activity; part of fusogenic activity
